# neurotrophin signaling pathway

Organism: Gallus gallus
Source: Gene Ontology annotations
Aspect: biological process
Evidence codes: IEA electronic annotation

The series of molecular signals initiated by neurotrophin binding to its receptor on the surface of a target cell, and ending with the regulation of a downstream cellular process, e.g. transcription. Neurotrophins are a family of secreted growth factors that induce the survival, development, and function of neurons.

Genes annotated directly (2):
- NTRK3 (neurotrophic receptor tyrosine kinase 3): involved in, IEA
- NTRK2 (neurotrophic receptor tyrosine kinase 2): involved in, IEA

Further genes annotated to more specific terms (7):
BDNF, HAP1, KIDINS220, NGF, NTRK1, SHOC2, ZFYVE27

Identifier: GO:0038179
Synonyms: neurotrophin receptor signaling pathway
Parent terms: is a cell surface receptor signaling pathway; part of cellular response to growth factor stimulus
Child terms with annotated genes: nerve growth factor signaling pathway (5); neurotrophin TRK receptor signaling pathway (4)
